# retinitis pigmentosa 48

Organism: Rattus norvegicus
Source: Alliance of Genome Resources disease annotations
Evidence codes: IEA electronic annotation

A retinitis pigmentosa that has material basis in mutation in the GUCA1B gene on chromosome 6p21.1.

Associated genes (1):
- Guca1b (guanylate cyclase activator 1B): implicated via orthology, IEA based on GUCA1B (Hsa)

Identifier: DOID:0110382
Synonyms: RP48
Parent terms: is a retinitis pigmentosa
